Organism: Homo sapiens
Source: RegNetwork

Targets (10):
- GABPB1 (GA binding protein transcription factor subunit beta 1)
- CPAP (centrosome assembly and centriole elongation protein)
- SEC62 (SEC62 preprotein translocation factor)
- POLR1H (RNA polymerase I subunit H)
- PICK1 (protein interacting with PRKCA 1)
- PYCR2 (pyrroline-5-carboxylate reductase 2)
- TRIM22 (tripartite motif containing 22)
- ATXN1 (ataxin 1)
- GTPBP3 (GTP binding protein 3, mitochondrial)
- SETD2 (SET domain containing 2, histone lysine methyltransferase)

Regulator: CIC (capicua transcriptional repressor)
